microRNA set: GO0060394 negative regulation of pathway restricted smad protein phosphorylation
Species: Mus musculus
Database: miEAA, miRWalk GO mature

microRNAs (9):
- mmu-miR-149-5p
- mmu-miR-15a-5p
- mmu-miR-291a-3p
- mmu-miR-122-5p
- mmu-miR-294-3p
- mmu-miR-290a-3p
- mmu-miR-292a-3p
- mmu-miR-293-3p
- mmu-miR-295-3p
